GO term: urate oxidase activity
Species: Drosophila melanogaster
Database: Gene Ontology annotations
Description: Catalysis of the reaction: urate + O2 + H2O = 5-hydroxyisourate + H2O2.
Identifier: GO:0004846
Parent terms: is a oxidoreductase activity, acting on other nitrogenous compounds as donors, oxygen as acceptor
Aspect: molecular function
Evidence codes: IBA biological aspect of ancestor; IEA electronic annotation; ISS sequence or structural similarity

Genes annotated directly (1):
- Uro (Urate oxidase): enables, IEA; ISS; IBA
